regulation of substrate adhesion-dependent cell spreading
Canis lupus familiaris, Gene Ontology annotations

Any process that modulates the frequency, rate or extent of substrate adhesion-dependent cell spreading.

Identifier: GO:1900024
Synonyms: regulation of cell spreading during cell substrate adhesion; regulation of substrate adhesion dependent cell spreading
Parent terms: is a regulation of cell-substrate adhesion
Regulates: regulates substrate adhesion-dependent cell spreading
Child terms with annotated genes: negative regulation of substrate adhesion-dependent cell spreading (9); positive regulation of substrate adhesion-dependent cell spreading (22)
Aspect: biological process
Evidence codes: IEA electronic annotation; ISS sequence or structural similarity

Genes annotated directly (3):
- PDPN (podoplanin): involved in, ISS
- PKP2 (plakophilin 2): involved in, IEA
- CORO1C (coronin 1C): involved in, IEA

Further genes annotated to more specific terms (30):
- GSK3B (glycogen synthase kinase 3 beta)
- TESK1 (testis associated actin remodelling kinase 1)
- MYOC (myocilin)
- CDC42 (cell division cycle 42)
- OLFM4 (olfactomedin 4)
- RREB1 (ras responsive element binding protein 1)
- SPRY4 (sprouty RTK signaling antagonist 4)
- ABL1 (ABL proto-oncogene 1, non-receptor tyrosine kinase)
- GBP1 (guanylate binding protein 1)
- FERMT2 (FERM domain containing kindlin 2)
- RAC3 (Rac family small GTPase 3)
- RCC2 (regulator of chromosome condensation 2)
- CARMIL1 (capping protein regulator and myosin 1 linker 1)
- CALR (calreticulin)
- MYADM (myeloid associated differentiation marker)
- TACSTD2 (tumor associated calcium signal transducer 2)
- FBLN1 (fibulin 1)
- APOA1 (apolipoprotein A1)
- AP1AR (adaptor related protein complex 1 associated regulatory protein)
- NEDD9 (neural precursor cell expressed, developmentally down-regulated 9)
- ILK (integrin linked kinase)
- LIMS1 (LIM zinc finger domain containing 1)
- TRIOBP (TRIO and F-actin binding protein)
- DMTN (dematin actin binding protein)
- P4HB (prolyl 4-hydroxylase subunit beta)
- DOCK5 (dedicator of cytokinesis 5)
- CRKL (CRK like proto-oncogene, adaptor protein)
- ITGB1BP1 (integrin subunit beta 1 binding protein 1)
- GSK3A (glycogen synthase kinase 3 alpha)
- LIMS2 (LIM zinc finger domain containing 2)
